# voltage-gated monoatomic anion channel activity

Organism: Caenorhabditis elegans
Source: Gene Ontology annotations
Aspect: molecular function
Evidence codes: IBA biological aspect of ancestor; IEA electronic annotation

Enables the transmembrane transfer of an anion by a voltage-gated channel. An anion is a negatively charged ion. A voltage-gated channel is a channel whose open state is dependent on the voltage across the membrane in which it is embedded.

Genes annotated directly (3):
- gphr-2 (Golgi pH regulator): enables, IBA
- vdac-1 (putative voltage-dependent anion-selective channel): enables, IEA; IBA
- gphr-1 (Golgi pH regulator): enables, IBA

Further genes annotated to more specific terms (4):
clh-1, clh-2, clh-3, clh-4

Identifier: GO:0008308
Parent terms: is a voltage-gated monoatomic ion channel activity; is a monoatomic anion channel activity
Child terms with annotated genes: voltage-gated chloride channel activity (4)
